GO term: mRNA cleavage and polyadenylation specificity factor complex
Species: Schizosaccharomyces pombe
Database: Gene Ontology annotations
Description: A multisubunit complex that binds to the canonical AAUAAA hexamer and to U-rich upstream sequence elements on the pre-mRNA, thereby stimulating the otherwise weakly active and nonspecific polymerase to elongate efficiently RNAs containing a poly(A) signal.
Identifier: GO:0005847
Parent terms: is a mRNA cleavage factor complex
Aspect: cellular component
Evidence codes: IBA biological aspect of ancestor; IDA direct assay; IEA electronic annotation; IGI genetic interaction; IPI physical interaction; NAS non-traceable author statement

Genes annotated directly (15):
- cft1 (mRNA processing protein Cft1): part of, IDA PMID:14617822; NAS PMID:33711009; IBA
- cft2 (mRNA processing protein Cft2): part of, IDA PMID:14617822; NAS PMID:33711009; IEA; IBA
- ctf1 (cleavage and polyadenylation specificity factor complex subunit Ctf1): part of, NAS PMID:33711009; IBA
- dis2 (type 1 serine/threonine-protein phosphatase catalytic subunit Dis2): part of, IDA PMID:14617822; IPI with swd22 PMID:24945319; NAS PMID:33711009
- iss1 (fip1-like pre-mRNA polyadenylation factor): part of, IDA PMID:14617822
- mms1 (E3 ubiquitin ligase complex subunit Mms1): part of, IBA
- pfs2 (mRNA cleavage and polyadenylation specificity factor complex, WD repeat protein Pfs2): part of, IDA PMID:14617822; NAS PMID:33711009; IBA
- pla1 (mRNA cleavage and polyadenylation specificity factor poly(A) polymerase Pla1): part of, NAS PMID:33711009; IGI with SGD:S000001710 PMID:8692700
- ppn1 (cleavage and polyadenylation specificity factor complex-associated protein): part of, IDA PMID:14617822; IPI with dis2 PMID:24945319; NAS PMID:33711009
- pta1 (cleavage and polyadenylation specificity factor complex subunit Pta1): part of, IDA PMID:14617822; NAS PMID:33711009; IBA
- rna15 (RNA-binding protein): part of, IBA
- ssu72 (RNA polymerase II CTD phosphatase Ssu72): part of, IDA PMID:14617822; NAS PMID:33711009; IBA; IEA
- swd22 (Set1C-histone-H3K4 methyltransferase complex subunit Swd2): part of, IDA PMID:14617822; IPI with dis2 PMID:24945319; NAS PMID:33711009; IBA
- ysh1 (cleavage and polyadenylation specificity factor complex endoribonuclease subunit Ysh1): part of, IDA PMID:14617822; NAS PMID:33711009; IBA
- yth1 (cleavage and polyadenylation specificity factor complex subunit Yth1): part of, IDA PMID:14617822; NAS PMID:33711009; IBA
